zinc ion import across plasma membrane
Sus scrofa, Gene Ontology annotations

The directed movement of zinc(2+) ions from outside of a cell, across the plasma membrane and into the cytosol.

Identifier: GO:0071578
Synonyms: zinc II ion plasma membrane import; zinc II ion transmembrane import; zinc import; zinc ion import into cell; zinc uptake
Parent terms: is a zinc ion transmembrane transport; is a inorganic cation import across plasma membrane
Aspect: biological process
Evidence codes: IBA biological aspect of ancestor; IEA electronic annotation

Genes annotated directly (2):
- SLC39A11 (solute carrier family 39 member 11): involved in, IBA; IEA
- SLC39A8 (solute carrier family 39 member 8): involved in, IBA; IEA

Genes annotated directly: involved in, IBA (7):
SLC39A1, SLC39A10, SLC39A12, SLC39A14, SLC39A2, SLC39A4, SLC39A5
